# ama-1 (DNA-directed RNA polymerase II subunit RPB1)

Organism: Caenorhabditis elegans
Source: TransmiR v3, ChIP-seq

Level 1: binding at a predicted promoter (106):
cel-mir-2210 cel-mir-787 cel-mir-8199 cel-mir-8187 cel-mir-2213 cel-mir-53 cel-mir-2218a cel-mir-2217b-3 cel-mir-268 cel-mir-4922-2 cel-mir-4926 cel-mir-80 cel-mir-239a cel-mir-246 cel-mir-273 cel-mir-4933 cel-mir-1021 cel-mir-4924 cel-mir-86 cel-mir-254 cel-mir-270 cel-mir-237 cel-mir-2219 cel-mir-5592-2 cel-mir-4814
cel-mir-4930 cel-mir-1828 cel-mir-62 cel-mir-5553 cel-mir-249 cel-mir-8207 cel-mir-255 cel-mir-2211 cel-mir-4805 cel-mir-58c cel-mir-124 cel-mir-72 cel-mir-794 cel-mir-5546 cel-mir-34 cel-mir-1830 cel-mir-8198 cel-mir-5549 cel-mir-1832a cel-mir-252 cel-mir-1833 cel-mir-8196b cel-mir-4934 cel-mir-236 cel-mir-8192
cel-mir-8205 cel-mir-1 cel-mir-356b cel-mir-2953 cel-mir-77 cel-mir-360 cel-mir-784 cel-mir-5594 cel-mir-8190 cel-mir-4929 cel-mir-8212 cel-mir-233 cel-mir-43 cel-mir-235 cel-mir-8186-2 cel-lin-4 cel-mir-253 cel-mir-2218b cel-mir-63 cel-mir-4806 cel-mir-271 cel-mir-4816 cel-mir-5550 cel-mir-267 cel-mir-59
cel-mir-2207 cel-mir-356a cel-mir-1020 cel-mir-50 cel-mir-4920 cel-mir-799 cel-mir-42 cel-mir-8211 cel-mir-1022 cel-mir-2216 cel-mir-78 cel-mir-5595 cel-mir-244 cel-mir-4815 cel-mir-87 cel-mir-243 cel-mir-354 cel-mir-1832b cel-mir-8201 cel-mir-4813 cel-mir-5551 cel-mir-75 cel-mir-52 cel-mir-82 cel-let-7
cel-mir-2208a cel-mir-58b cel-mir-58a cel-mir-1820 cel-mir-1824 cel-mir-795

Level 2: binding at a promoter supported by high-throughput data (25):
cel-mir-55, cel-mir-44, cel-mir-61, cel-mir-66, cel-mir-73, cel-mir-79, cel-mir-49, cel-mir-74, cel-mir-54, cel-mir-65, cel-mir-39, cel-mir-2215, cel-mir-38, cel-mir-51, cel-mir-229, cel-mir-37, cel-mir-36, cel-mir-60, cel-mir-41, cel-mir-40, cel-mir-64, cel-mir-45, cel-mir-35, cel-mir-56, cel-mir-250
